Organism: Xenopus laevis
Source: Alliance of Genome Resources disease annotations
Evidence codes: IEA electronic annotation

Associated genes (1):
- pde1c.L (phosphodiesterase 1C L homeolog): implicated via orthology, IEA based on PDE1C (Hsa)

Disease: autosomal dominant nonsyndromic deafness 74
An autosomal dominant nonsyndromic deafness that has material basis in heterozygous mutation in the PDE1C gene on chromosome 7p14.3.
Identifier: DOID:0112165
Synonyms: autosomal dominant deafness 74; DFNA74; HEARING LOSS, AUTOSOMAL DOMINANT 74
Parent terms: is a autosomal dominant nonsyndromic deafness
